Organism: Mus musculus
Source: miEAA, GO Annotations indirect mature

microRNAs (26):
- mmu-miR-1264-3p
- mmu-miR-129-1-3p
- mmu-miR-129-2-3p
- mmu-miR-1905
- mmu-miR-204-5p
- mmu-miR-207
- mmu-miR-211-5p
- mmu-miR-21a-3p
- mmu-miR-3064-5p
- mmu-miR-3085-3p
- mmu-miR-3087-3p
- mmu-miR-3097-3p
- mmu-miR-329-3p
- mmu-miR-342-3p
- mmu-miR-343
- mmu-miR-3473c
- mmu-miR-3473d
- mmu-miR-362-3p
- mmu-miR-377-3p
- mmu-miR-544-5p
- mmu-miR-667-3p
- mmu-miR-674-5p
- mmu-miR-717
- mmu-miR-7a-1-3p
- mmu-miR-7a-2-3p
- mmu-miR-881-3p

microRNA set: negative regulation of dopamine metabolic process (GO:0045963)
